# Citric acid calcium salt

Organism: Homo sapiens
Source: DSigDB
Evidence: text mining of abstracts

Genes named with it (1):
- PTH (parathyroid hormone): PMID 22222299, 24772062, 24619106, 21908029, 22666789, 23026218
